Organism: Mus musculus
Source: Enrichr library MGI Mammalian Phenotype Level 4 2024
Set type: genes associated with a phenotype
Resource: http://www.informatics.jax.org/

Genes (9):
Col4a3, Fas, Fzd4, Gjb6, Kit, Ndp, S1pr2, Scarb2, Tspan12

Gene set: Abnormal Stria Vascularis Vasculature Morphology MP:0004368
